Familial primary pulmonary hypertension
Homo sapiens, Enrichr library DisGeNET

Set type: genes associated with a disease
Resource: https://www.disgenet.org

Genes (23):
TBX4, PRM3, MIR21, HDAC4, SRC, KCNK3, EDNRB, CAV1, CXCL8, PLA1A, PAH, ACVRL1, HDAC1, BMPR2, HDAC5, TGFB1, HBG2, SMAD9, HBB, IL6, EIF2AK4, MIR27A, ENG
